Organism: Xenopus tropicalis
Source: Alliance of Genome Resources disease annotations
Evidence codes: IEA electronic annotation

Associated genes (1):
- ufc1 (ubiquitin-fold modifier conjugating enzyme 1): implicated via orthology, IEA based on UFC1 (Hsa), Ufc1 (Dme)

Disease: neurodevelopmental disorder with spasticity and poor growth
An autosomal recessive intellectual developmental disorder characterized by axial hypotonia, delayed psychomotor development, poor feeding, and failure to thrive with onset in early infancy that has material basis in homozygous mutation in the UFC1 gene on chromosome 1q23.
Identifier: DOID:0070421
Synonyms: NEDSG; UFC1-RELATED CONDITION
Parent terms: is a autosomal recessive intellectual developmental disorder; is a Growth Disorders; is a Muscle Spasticity
